positive regulation of cell-cell adhesion
Canis lupus familiaris, Gene Ontology annotations

Any process that activates or increases the rate or extent of cell adhesion to another cell.

Identifier: GO:0022409
Synonyms: up regulation of cell-cell adhesion; up-regulation of cell-cell adhesion; upregulation of cell-cell adhesion
Parent terms: is a regulation of cell-cell adhesion; is a positive regulation of cell adhesion
Regulates: positively regulates cell-cell adhesion
Child terms with annotated genes: positive regulation of cell-cell adhesion mediated by integrin (3); positive regulation of homotypic cell-cell adhesion (7); positive regulation of heterotypic cell-cell adhesion (11); positive regulation of leukocyte cell-cell adhesion (133); positive regulation of homophilic cell adhesion (1); positive regulation of cell-cell adhesion mediated by cadherin (4)
Aspect: biological process
Evidence codes: IEA electronic annotation

Genes annotated directly: involved in, IEA (8):
- CD47 (CD47 molecule)
- CITED2 (Cbp/p300 interacting transactivator with Glu/Asp rich carboxy-terminal domain 2)
- FSTL3 (follistatin like 3)
- FUT7 (fucosyltransferase 7)
- MAGI1 (membrane associated guanylate kinase, WW and PDZ domain containing 1)
- PKP1 (plakophilin 1)
- PKP3 (plakophilin 3)
- YWHAG (tyrosine 3-monooxygenase/tryptophan 5-monooxygenase activation protein gamma)

Further genes annotated to more specific terms (152):
A0A8I3NB07, A0A8I3P4A1, A0A8I3P6S7, A0A8I3P6W8, A0A8I3PB96, A0A8I3PDV7, A0A8I3PTF6, A0A8I3PWS3, A0A8I3Q620, A0A8I3QCF9, A0A8I3QZI7, A0A8I3S0A6, A0A8I3S5W6, ABL1, AIF1, ALOX5, AMBRA1, ANGPTL6, ANXA1, AP3B1, B2M, BMI1, BMP7, BRD2, CARD11,
CAV1, CCR2, CCR7, CD27, CD274, CD276, CD28, CD40LG, CD5, CD6, CD80, CD86, CHST2, CTNNB1, CTSG, DENND6A, DLA-DQA1, DLA-DRB1, DOCK8, DUSP10, EMILIN2, EP300, EPHA4, FADD, FBXO38,
FGA, FGB, FGG, FGL1, FGL2, FLOT1, FOXO3, FOXP3, FUT4, GATA3, GCNT1, GLI3, HAS2, HAVCR2, HLA-DMA, HLA-DMB, HLA-DOA, HLA-DQB2, HMGB1, HSPD1, HSPH1, ICOS, ICOSLG, IGF2, IGFBP2,
IHH, IL12A, IL12B, IL12RB1, IL15, IL18, IL1A, IL1B, IL21, IL23A, IL2RA, IL36B, IL4, IL4I1, IL6, IRAK1, JAK1, JAK2, KLHL22, LCK, LEP, LOC119868972, LOC485809, LOC609523, MALT1,
MMRN1, NCK1, NCK2, NFAT5, NFKBIZ, NKAP, NR4A3, PCK1, PDCD1LG2, PDPN, PIEZO1, PLPP3, PODXL, PRKAA1, PRKCZ, PTPN22, PTPN23, PTPRC, PTPRU, PYCARD, RAG1, RARA, RASAL3, RASGRP1, RELA,
RHOH, SART1, SELE, SIRPA, SKAP1, SLAMF1, SMAD7, SOCS5, SOX12, SOX4, ST3GAL4, TFRC, TGFB1, TGFBR2, TNF, TNFRSF13C, TNFSF14, TNFSF4, VAV1, VSIR, XBP1, ZAP70, ZBTB16, ZBTB7B, ZMIZ1,
ZP3, ZP4
